Gene list: Acidosis MP:0003031
Species: Mus musculus
Database: Enrichr library MGI Mammalian Phenotype Level 4 2024
Set type: genes associated with a phenotype
Resource: http://www.informatics.jax.org/

Genes (12):
Sod2 Slc4a4 Atp6v1b1 Ercc1 Rhcg Hbb Mmut Atp6v0a4 Wnk4 Gpr4 Edn2 Oxct1
